Organism: Homo sapiens
Source: Enrichr library BioPlex 2017
Set type: proteins that physically interact with the named protein or belong to its complex
Resource: http://bioplex.hms.harvard.edu/

Genes (38):
- TIMCC (TIM double twin CX3C motif chaperone)
- SYT16 (synaptotagmin 16)
- SGO2 (shugoshin 2)
- SMARCD1 (SWI/SNF related BAF chromatin remodeling complex subunit D1)
- RASGRP4 (RAS guanyl releasing protein 4)
- PI4KA (phosphatidylinositol 4-kinase alpha)
- CPLX3 (complexin 3)
- B3GALNT1 (beta-1,3-N-acetylgalactosaminyltransferase 1 (Globoside blood group))
- PYHIN1 (pyrin and HIN domain family member 1)
- GDF5 (growth differentiation factor 5)
- MRPL38 (mitochondrial ribosomal protein L38)
- LPCAT4 (lysophosphatidylcholine acyltransferase 4)
- TFG (trafficking from ER to golgi regulator)
- FOXP2 (forkhead box P2)
- RHOBTB2 (Rho related BTB domain containing 2)
- KIF3A (kinesin family member 3A)
- ST6GALNAC3 (ST6 N-acetylgalactosaminide alpha-2,6-sialyltransferase 3)
- OAZ3 (ornithine decarboxylase antizyme 3)
- OTULIN (OTU deubiquitinase with linear linkage specificity)
- OR51E2 (olfactory receptor family 51 subfamily E member 2)
- LACC1 (laccase domain multifunctional purine nucleosidase 1)
- PMM1 (phosphomannomutase 1)
- CFAP210 (cilia and flagella associated protein 210)
- MAPK9 (mitogen-activated protein kinase 9)
- COASY (Coenzyme A synthase)
- P2RY8 (P2Y receptor family member 8)
- CCDC51 (coiled-coil domain containing 51)
- SETDB2 (SET domain bifurcated histone lysine methyltransferase 2)
- RAB11FIP4 (RAB11 family interacting protein 4)
- ACOX1 (acyl-CoA oxidase 1)
- MAS1 (MAS1 proto-oncogene, G protein-coupled receptor)
- FBXL4 (F-box and leucine rich repeat protein 4)
- IL31RA (interleukin 31 receptor A)
- NSMAF (neutral sphingomyelinase activation associated factor)
- ACAD8 (acyl-CoA dehydrogenase family member 8)
- HEATR1 (HEAT repeat containing 1)
- GPBP1 (GC-rich promoter binding protein 1)
- RAB11B (RAB11B, member RAS oncogene family)

Gene set: DUSP14
